# prothoracic leg

Organism: Drosophila melanogaster
Source: FlyBase phenotype annotations (phenotypic class, or the anatomical structure affected)

Leg of the prothoracic segment.

Genes whose perturbation gives this phenotype (21):
- Antp (Antennapedia): Antp<1> PMID:3098627; Antp<73b> (ectopic) PMID:17249041; Antp<60> (ectopic) PMID:17249041; 1 more
- ash2 (absent, small, or homeotic discs 2): ash2<16> PMID:8889525; ash2<10> PMID:8889525; ash2<17> PMID:8889525; 6 more
- crm (cramped): crm<7> PMID:9310333
- dac (dachshund): dac<MtlT5>
- Dsp1 (Dorsal switch protein 1): Dsp1<1> PMID:16299391
- dsx (doublesex): dsx<M> (female); dsx<D> (female); dsx<T> (female)
- en (engrailed): en<1>
- hth (homothorax): hth<Meis1-P2> (somatic clone) PMID:11520984
- M(3)80 (Minute (3) 80): M(3)80<1> (heat sensitive) PMID:6795082
- mor (moira): mor<2> (anterior, somatic clone) PMID:9256357; mor<1> (anterior, somatic clone) PMID:9256357; mor<4> (anterior, somatic clone) PMID:9256357; 3 more
- pb (proboscipedia): pb<hs.PP>; pb<hs.PB> PMID:9203141; pb<hs.PB> (distal) PMID:11090137; 4 more
- Pc (Polycomb): Pc<3> (ectopic, male) PMID:15749019; Pc<3> (ectopic, male) PMID:35666088; Pc<11> (ectopic) PMID:11139505; 3 more
- PCNA (Proliferating cell nuclear antigen): PCNA<B1> PMID:9310333
- pfy (puffy): pfy<M2.1.36> (female)
- ph-p (polyhomeotic proximal): ph-p<410> (ectopic) PMID:12556479
- Scm (Sex comb on midleg): Scm<D1> (ectopic, male) PMID:35666088
- Scr (Sex combs reduced): Scr<P> (distal) PMID:11090137; Scr<2> PMID:17249041; Scr<Msc> PMID:17249041; 4 more
- skd (skuld): skd<pap-53> (distal, somatic clone) PMID:11090137
- snf (sans fille): snf<J210> (female) PMID:8878676
- su(f) (suppressor of forked): su(f)<12>
- wg (wingless): wg<Act5C.PS> PMID:9389669

Further genes annotated to more specific terms (83):
- corto (corto)
- sno (strawberry notch)
- klu (klumpfuss)
- lolal (lola like)
- Poxn (Pox neuro)
- Hcf (Host cell factor)
- Asx (Additional sex combs)
- her (hermaphrodite)
- dsh (dishevelled)
- tra2 (transformer 2)
- coro (Coronin)
- U2af38 (U2 small nuclear riboprotein auxiliary factor 38)
- 5-SZ-3716
- dachs (dachs)
- cos (costa)
- Dipr (Distal into proximal)
- HDAC1 (Histone deacetylase 1)
- prt (portabella)
- Trl (Trithorax-like)
- vtd (verthandi)
- RpL15 (Ribosomal protein L15)
- N (Notch)
- sx (sexcombless)
- Delta (delta)
- RasGAP1 (Ras GTPase activating protein 1)
- rn (rotund)
- His3
- ex (expanded)
- sc (scute)
- ptc (patched)
- dpp (decapentaplegic)
- ph-d (polyhomeotic distal)
- bab1 (bric a brac 1)
- pygo (pygopus)
- Polr2A (RNA polymerase II subunit A)
- CycC (Cyclin C)
- Ubx (Ultrabithorax)
- Dll (Distal-less)
- cg (combgap)
- Cdk8 (Cyclin-dependent kinase 8)
- ss (spineless)
- E(z) (Enhancer of zeste)
- por (porcupine)
- tsh (teashirt)
- qm (quemao)
- y (yellow)
- scd (sex combs distal)
- gpp (grappa)
- ix (intersex)
- hfp (half pint)
- Pcl (Polycomblike)
- eff (effete)
- Vang (Van Gogh)
- Sb (Stubble)
- mxc (multi sex combs)
- kto (kohtalo)
- Pka-C1 (Protein kinase, cAMP-dependent, catalytic subunit 1)
- thic (thickened aristae)
- app (approximated)
- KG01932
- tra (transformer)
- Sxl (Sex lethal)
- lin (lines)
- Sce (Sex combs extra)
- l(2)gd1 (lethal (2) giant discs 1)
- Su(var)3-7 (Suppressor of variegation 3-7)
- noi (noisette)
- esc (extra sexcombs)
- Gug (Grunge)
- bab2 (bric a brac 2)
- tkv (thickveins)
- l(2)28Aa (lethal (2) 28Aa)
- put (punt)
- wapl (wings apart-like)
- Ir56b (Ionotropic receptor 56b)
- fd96Ca (forkhead domain 96Ca)
- ovo (ovo)
- ctp (cut up)
- Sp1 (Sp1)
- kis (kismet)
- Psc (Posterior sex combs)
- DCTN1-p150 (Dynactin 1, p150 subunit)
- trx (trithorax)

Identifier: FBbt:00004663
Synonyms: first leg; foreleg; T1 leg
Parent terms: is a leg; is a ventral ectoderm derivative; part of adult prothoracic segment
Child terms with annotated genes: prothoracic leg sensillum (26); prothoracic coxa (2); prothoracic tibia (11); prothoracic femur (8); prothoracic tarsus (89); prothoracic leg anterior compartment (1); prothoracic leg posterior compartment (1)
